GO term: L-amino acid transport
Species: Pseudomonas aeruginosa PAO1
Database: Gene Ontology annotations
Description: The directed movement of L-enantiomer amino acids into, out of or within a cell, or between cells, by means of some agent such as a transporter or pore.
Identifier: GO:0015807
Parent terms: is a amino acid transport; is a carboxylic acid transport; is a nitrogen compound transport
Child terms with annotated genes: L-glutamine transport (2); L-alanine transport (6); L-cystine transport (3); L-leucine transport (7); proline transport (1); L-cysteine transport (4); L-glutamate import (4); L-alpha-amino acid transmembrane transport (24)
Aspect: biological process
Evidence codes: IBA biological aspect of ancestor; IEA electronic annotation

Genes annotated directly (3):
- braG (ABC transporter ATP-binding protein): involved in, IBA; IEA
- PA4862 (ABC transporter ATP-binding protein): involved in, IBA
- PA4909 (ABC transporter ATP-binding protein): involved in, IBA

Further genes annotated to more specific terms (32):
- ambA (protein AmbA)
- arcD (arginine/ornithine antiporter)
- braB (branched-chain amino acid transporter)
- braC (branched-chain amino acid ABC transporter substrate-binding protein BraC)
- braD (branched-chain amino acid ABC transporter permease BraD)
- braF (ABC transporter ATP-binding protein)
- braZ (branched-chain amino acid transport system 3 carrier protein)
- dctA (C4-dicarboxylate transport protein)
- gltS (glutamate/sodium ion symporter GltS)
- PA0119 (C4-dicarboxylate transporter DctA)
- PA0220 (amino acid APC family transporter)
- PA0313 (L-cysteine ABC transporter protein YecS)
- PA1257 (amino acid ABC transporter permease)
- PA1258 (ABC transporter permease)
- PA1339 (amino acid ABC transporter ATP binding protein)
- PA1340 (amino acid ABC transporter permease)
- PA1341 (amino acid ABC transporter permease)
- PA1485 (amino acid permease)
- PA1977 (hypothetical protein)
- PA2039 (hypothetical protein)
- PA2350 (methionine ABC transporter ATP-binding protein)
- PA2916 (hypothetical protein)
- PA4757 (leucine export protein LeuE)
- PA4779 (hypothetical protein)
- PA4910 (ABC transporter ATP-binding protein)
- PA4912 (branched-chain amino acid ABC transporter)
- PA4913 (ABC transporter)
- PA5075 (ABC transporter permease)
- PA5249 (hypothetical protein)
- PA5503 (ABC transporter ATP-binding protein)
- PA5504 (D-methionine ABC transporter)
- putP (sodium/proline symporter PutP)
